Organism: Rattus norvegicus
Source: Alliance of Genome Resources disease annotations
Evidence codes: IEA electronic annotation

Associated genes (4):
- Mfrp (membrane frizzled-related protein): implicated via orthology, IEA based on MFRP (Hsa)
- Prss56 (serine protease 56): implicated via orthology, IEA based on Prss56 (Mmu)
- Tmem98 (transmembrane protein 98): implicated via orthology, IEA based on TMEM98 (Hsa), Tmem98 (Mmu)
- Myrf (myelin regulatory factor): implicated via orthology, IEA based on MYRF (Hsa)

Disease: nanophthalmos
A microphthalmia that is characterized by a small eye with a short axial length, severe hyperopia, an elevated lens/eye ratio, and a high incidence of angle-closure glaucoma.
Identifier: DOID:0080634
Synonyms: nanophthalmia
Parent terms: is a microphthalmia
